Organism: Homo sapiens
Source: miEAA, miRPathDB GO Biological process mature

microRNAs (9):
- hsa-miR-144-3p
- hsa-miR-29b-3p
- hsa-miR-126-3p
- hsa-miR-34a-5p
- hsa-miR-152-3p
- hsa-miR-628-5p
- hsa-miR-140-5p
- hsa-miR-34c-5p
- hsa-miR-135a-5p

microRNA set: positive regulation of phosphatidylinositol 3-kinase activity
